Organism: Homo sapiens
Source: Harmonizome dataset Kinase Library Tyrosine Kinome Atlas
Set type: kinase
Association: substrate-kinase associations from high-thorughput and low-thoroughput phosphoproteomics data
Measurement: protein expression by mass spectrometry

Genes (100):
BCS1L, PPP1R8, YBX3, H3C1, CASC3, SPRR2B, WIPF2, PINK1, WASHC2A, WASHC2C, RGPD3, RGPD4, RANBP2, RGPD1, ATP5PD, TRIP12, TNNI3, ATP7A, POLR1G, CDK13, SLC1A5, DMWD, KANK2, RIPOR3, EIF4ENIF1,
PQBP1, MYD88, DCTN4, TNK1, RFTN1, NUFIP1, NHLRC2, DAG1, MXRA5, COX6C, RPS29, DDX17, PADI2, NEDD4L, MIXL1, NUAK2, PCBP2, NDUFB10, FLVCR1, FBXO11, PFKM, BUD23, HNRNPL, HNRNPA1L2, SLC7A6,
LGALS3, PDLIM7, RALGPS2, MED13, SLA2, TENM3, PREB, HLA-A, ITGB5, AGA, ETV3, SIN3A, KLHDC3, NOLC1, SRSF3, CCSER2, PPP1CA, GTF2IRD2B, YBX1, TIPRL, NAXE, RANBP9, ADAM15, PPP1R14B, NEIL1,
ATP6V0A1, TBC1D1, CPSF6, CA9, SRSF7, NIF3L1, TNIP1, PEX1, KCNQ2, RCC2, GPATCH8, FOXP3, WWP2, EGR1, ZC3H4, DDHD1, ETV4, NCAPD2, CHCHD3, ARHGDIB, CSRP1, KAZN, VCPIP1, PRKAA2, GATA6

Gene set: LIMK2
LIM domain kinase 2. There are approximately 40 known eukaryotic LIM proteins, so named for the LIM domains they contain. LIM domains are highly conserved cysteine-rich structures containing 2 zinc fingers. Although zinc fingers usually function by binding to DNA or RNA, the LIM motif probably mediates protein-protein interactions. LIM kinase-1 and LIM kinase-2 belong to a small subfamily with a unique combination of 2 N-terminal LIM motifs and a C-terminal protein kinase domain. The protein encoded by this gene is phosphorylated and activated by ROCK, a downstream effector of Rho, and the encoded protein, in turn, phosphorylates cofilin, inhibiting its actin-depolymerizing activity. It is thought that this pathway contributes to Rho-induced reorganization of the actin cytoskeleton. At least three transcript variants encoding different isoforms have been found for this gene. [provided by RefSeq, Jul 2008] (NCBI Entrez Gene Database, 3985)
